microRNA set: GO0032281 alpha amino 3 hydroxy 5 methyl 4 isoxazolepropionic acid selective glutamate receptor complex
Species: Mus musculus
Database: miEAA, miRWalk GO mature

microRNAs (16):
- mmu-let-7b-5p
- mmu-miR-124-3p
- mmu-miR-136-5p
- mmu-miR-149-5p
- mmu-miR-181a-5p
- mmu-miR-223-3p
- mmu-miR-24-3p
- mmu-miR-26a-5p
- mmu-miR-301b-3p
- mmu-miR-30e-5p
- mmu-miR-324-3p
- mmu-miR-340-5p
- mmu-miR-425-5p
- mmu-miR-758-3p
- mmu-miR-7b-5p
- mmu-miR-9-5p
